Organism: Homo sapiens
Source: Harmonizome dataset GO Molecular Function Annotations 2025
Set type: molecular function
Association: gene-molecular function associations from curated gene annotations
Measurement: association by literature curation

Genes (33):
EZH2 KMT5A PRMT1 SMYD3 PRDM16 NSD2 PRMT9 SETD1B PRMT2 PRMT8 SETDB1 PRMT6 NTMT1 PRDM13 SETD7 NSD3 KMT5B DOT1L SMYD2 KMT2E PRMT5 SUV39H2 CARM1 ASH1L SETD2
SUV39H1 KMT5C PRMT3 KMT2C SETDB2 NSD1 MECOM PRMT7

Gene list: histone methyltransferase activity
Catalysis of the reaction: S-adenosyl-L-methionine + histone = S-adenosyl-L-homocysteine + methyl-histone. Histone methylation generally occurs on either an arginine or lysine residue. (Gene Ontology, GO_0042054)
Link: http://amigo.geneontology.org/amigo/term/GO:0042054
